Transcription factor: ZNF92 (zinc finger protein 92)
Species: Homo sapiens
Database: ChEA3 tissue library, pancreas
Content: genes co-expressed with the factor in samples of this tissue

Co-expressed genes (300):
OR8B7P, RP11-432N13.2, NIFKP6, RP11-340I6.5, RP11-160A9.3, MTND4P26, ST13P18, HSP90B3P, AC078899.3, ZNF737, ZNF355P, TAS1R1, ACTG1P19, RP11-680E19.1, ST13P5, TEKT3, ZNF729, DBF4P1, RP11-561N12.2, RP4-814D15.2, ST13P4, AC007318.5, RP11-62E14.2, SNX27, RP6-22P16.1,
DSCR8, HMGB3P14, RPL29P33, CDR1, RP11-345I18.4, RP11-255H23.2, ZNF208, ZNF43, HNRNPA1P26, ZNF107, RP11-117N2.2, STPG2, NUS1P1, ZNF736P1Y, BNIP3P8, MTND5P29, RPL7P10, GAPDHP2, RP11-359H18.2, ZNF98, TUBBP10, SRMP2, ZNF680P1, EFCAB10, RP11-211G3.2,
RPL7AP10, TMEM14EP, RP11-439L8.2, ZNF676, RP11-146N23.1, RP11-484L7.1, MSTN, TSPYL1, HNRNPCP3, RP11-613H2.2, ST13P3, RP11-488L18.4, ZNF733P, ZNF849P, RPL7P26, RP11-39C10.1, HNRNPA1P23, ZNF519P3, NAP1L1P2, ZNF727, RP11-608O8.2, CTD-2561J22.2, MTRNR2L4, PABPC1P1, EMILIN3,
ADHFE1, RP11-114M5.1, WDR17, ZNF728, EEF1A1P5, HIGD1AP14, HES7, HSP90AB7P, ZNF732, RP4-791C19.1, HMGN2P28, SHCBP1L, RPL5P14, EEF1A1P30, AC011043.2, AC011841.1, GLUD2, DTWD2, HNRNPA1P27, AC073055.2, C6orf163, AC004938.5, AKAP17BP, CTD-2116N17.1, RP11-347H15.2,
HNRNPA1P28, DDX6P2, CCNL2P1, RP11-163G10.2, ZNF708, ACSM6, AC005480.1, SYNJ2BP-COX16, EIF2S2P5, ZNF723, CH17-260O16.1, COPS4, RP11-631M6.3, RPL3P7, RP11-362F19.2, RP5-1021I20.4, AL161905.1, SHLD2P2, NDUFAF4P2, RP11-561B11.1, OR1AB1P, FUCA1P1, HRC, PDE7B, TPT1P11,
RP11-32B5.1, SPMIP2, HNRNPA1P6, NPM1P14, KCNIP4, TUBB4BP7, ZNF285, RHOXF2B, EEF1A1P31, CMB9-14B22.1, MTND5P21, ZNF92P2, QRSL1P3, ZNF100, TUBBP2, GSTA9P, TRDMT1, METTL24, RP3-341D10.1, FNBP1P1, CTB-50E14.5, IL5RA, CRYBG3, USP44, GTF2IRD2P1,
ZNF91, CTD-2538A21.1, RP11-694O4.1, EEF1A1P25, PRSS3P1, UBTFL11, MAEL, PGK1P2, RP4-673D20.6, DIPK1A, ERHP1, ZNF595, WIF1, ICE1, MTND2P40, CYP11A1, AC073264.10, SALL3, MYADML, PDIK1L, DMGDH, CCSER1, LYPD4, UBE2NL, SDHCP4,
CTSLP2, CCNT2, UBTFL9, NIFKP2, ENO4, RP11-361A23.2, RP11-507K12.1, SLC25A15P2, RP11-47G4.1, GPATCH11P1, CNOT7P2, DASS-23B5.1, PIGPP2, RP11-1082L8.1, ZNF735, ZNF736P6Y, PIGPP3, RP11-341D18.6, AC090453.1, ZNF736P5Y, SPHAR, RP11-88E18.1, AC013429.4, RP11-101E19.8, RP11-760D2.4,
RP11-953B20.2, RP11-58H15.3, ZNF725P, SLC25A6P3, RP11-182N22.7, RP11-32B5.2, NDUFB4P2, METTL15P3, RP11-293D9.2, RP5-837M10.1, RPL23AP78, RP11-10F11.2, NPM1P32, ZFRP1, RP11-162I7.2, RP5-1053E7.3, CHCHD3P3, FAM8A3P, CTB-88F18.2, RPL21P47, CTB-1I21.2, ZNF72BP, RP11-57B24.2, RP11-791G16.4, AC144530.1,
IL2, FCF1P5, CTD-2119L1.1, RPL21P75, RPL21P129, KLHL2P1, RP1-319M7.2, ZNF679, PDXDC2P, AC010468.1, ADH5P2, PTTG1P1, ZNF93, RP11-569A2.2, RP3-472M2.2, RPS3AP5, RP4-607J2.1, CLIC1P1, RP11-81H14.3, FAM220BP, OR10AE1P, RP11-372K20.1, MTND1P14, RAP1AP, YBX1P3,
RP11-317B3.2, RP11-225N10.3, ST13P21, RP11-665C16.1, ELK2BP, AC010733.5, CTD-2272G21.2, PRELID3BP10, RP11-58A17.2, RP11-813P10.2, RP11-629O4.1, RP11-175B9.3, UBE2CP1, FKBP4P6, RPL23AP50, CRIPT, ST13P15, RPL7P36, RP11-557F20.2, RNASE8, RPL21P109, ZNF138, RP11-119F7.3, YWHAZP3, MAPK6P2,
ST13P16, RP11-204C16.4, PDLIM1P1, IPO7P1, CTD-2122P11.1, RP11-104C4.6, CTD-2015H6.2, HNRNPA1P66, HSP90B2P, OR2H2, CTD-2571L23.9, THAP10, RP11-274J15.2, RP13-346H10.2, AC002519.6, MAGOH2P, CTC-250P20.1, BEND3P2, AC027612.1, RP4-792G4.3, RPL7P1, RP1-101G11.2, RPS4XP18, RPS26P3, SVIL2P
